Organism: Danio rerio
Source: Alliance of Genome Resources disease annotations
Evidence codes: IEA electronic annotation

Associated genes (5):
- comtb (catechol-O-methyltransferase b): implicated via orthology, IEA based on COMT (Hsa)
- cxcl8a (C-X-C motif chemokine ligand 8a): implicated via orthology, IEA based on CXCL8 (Hsa)
- cxcl8b.3 (C-X-C motif chemokine ligand 8b, tandem duplicate 3): implicated via orthology, IEA based on CXCL8 (Hsa)
- comta (catechol-O-methyltransferase a): implicated via orthology, IEA based on COMT (Hsa)
- cxcl8b.1 (C-X-C motif chemokine ligand 8b, tandem duplicate 1): implicated via orthology, IEA based on CXCL8 (Hsa)

Disease: eumycotic mycetoma
A dermatomycosis that effects skin and subcutaneous tissue located in foot, located in trunk, located in buttocks, located in eyelids, located in lacrimal glands, located in paranasal sinuses, located in mandible, located in scalp, located in neck, located in perineum, or located in testes and has symptom sinus discharge and results in formation of nodules.
Identifier: DOID:13078
Synonyms: actinomycetoma; actinomycetomas; eumycetoma; Eumycetomas; Madura Foot; maduromycosis
Parent terms: is a subcutaneous mycosis; is a dermatomycosis; is a nocardiosis; is a Bacterial Skin Diseases
